endocytosis
Nakaseomyces glabratus CBS 138, Gene Ontology annotations

A cellular process in which cells take up external materials or membrane constituents by the invagination of a part of the plasma membrane to form a new membrane-bounded vesicle.

Identifier: GO:0006897
Synonyms: endocytic import into cell; vesicle endocytosis
Parent terms: is a import into cell
Child terms with annotated genes: receptor-mediated endocytosis (6); endocytosis, site selection (1)
Aspect: biological process
Evidence codes: IEA electronic annotation

Genes annotated directly: acts upstream of or within, IEA (10):
CAGL0A04477g CAGL0I06358g VPS27 CAGL0E02607g CAGL0K01595g CAGL0B02035g CAGL0G09735g CAGL0G04895g CAGL0M04565g CAGL0F04829g

Further genes annotated to more specific terms (7):
CAGL0F04389g, CAGL0F05885g, CAGL0F08063g, CAGL0G07579g, CAGL0I02156g, CAGL0I02750g, CAGL0I08833g
